microRNA set: CAGGGGG
Species: Homo sapiens
Database: miEAA, miRBase Seed family mature

microRNAs (1):
- hsa-miR-6798-5p
